Organism: Homo sapiens
Source: Probes & Drugs

Targets (7):
- CASP3 (caspase 3): biochemical pActivity 4.8
- MAPT (microtubule associated protein tau): biochemical pActivity 4.65
- NPC1 (NPC intracellular cholesterol transporter 1): biochemical pActivity 5.55
- RAB9A (RAB9A, member RAS oncogene family): biochemical pActivity 5.45
- RORC (RAR related orphan receptor C): biochemical pActivity 4.45
- SENP6 (SUMO specific peptidase 6): biochemical pActivity 5.39
- SENP7 (SUMO specific peptidase 7): biochemical pActivity 5.53

Compound: PD231779
